GO term: L,L-diaminopimelate:2-oxoglutarate transaminase activity
Species: Arabidopsis thaliana
Database: Gene Ontology annotations
Description: Catalysis of the reaction: 2-oxoglutarate + LL-2,6-diaminopimelate = (S)-2,3,4,5-tetrahydrodipicolinate + L-glutamate + H2O + H+.
Identifier: GO:0010285
Synonyms: L,L-diaminopimelate aminotransferase activity; LL-2,6-diaminoheptanedioate:2-oxoglutarate aminotransferase activity; LL-diaminopimelate aminotransferase activity
Parent terms: is a transaminase activity
Aspect: molecular function
Evidence codes: EXP inferred from experiment; IDA direct assay; IEA electronic annotation

Genes annotated directly (1):
- AGD2: enables, IDA PMID:16361515; EXP PMID:17583737; IEA
